GO0003094 glomerular filtration
Homo sapiens, miEAA, miRWalk GO mature

microRNAs (19):
- hsa-miR-200c-3p
- hsa-let-7b-5p
- hsa-miR-224-5p
- hsa-miR-516a-5p
- hsa-miR-193b-3p
- hsa-miR-192-5p
- hsa-miR-27b-3p
- hsa-miR-93-5p
- hsa-miR-203a-3p
- hsa-miR-215-5p
- hsa-miR-516a-3p
- hsa-miR-125a-5p
- hsa-miR-30b-5p
- hsa-miR-9-5p
- hsa-miR-124-3p
- hsa-miR-1-3p
- hsa-miR-155-5p
- hsa-miR-24-3p
- hsa-miR-106b-5p
